hyp7 syncytium(WBbt:0005734)
Caenorhabditis elegans, WormEnrichr library Anatomic Associations WormBase 2018

Set type: genes associated with an anatomical structure

Genes (125):
- col-49 (Cuticle collagen 49)
- lin-41 (Protein lin-41)
- mom-2 (Protein mom-2)
- lon-3 (Cuticle collagen lon-3)
- apl-1 (Amyloid-beta-like protein)
- hlh-11 (Helix-loop-helix protein 11)
- nlp-29 (QWGYGGY-amide)
- agmo-1 (Alkylglycerol monooxygenase)
- let-502 (Rho-associated protein kinase let-502)
- nekl-2 (Serine/threonine-protein kinase nekl-2)
- dcar-1 (G-protein coupled receptors family 1 profile domain-containing protein)
- nas-21 (Zinc metalloproteinase-like protein nas-21)
- cpz-1 (Cathepsin Z-1)
- wrt-8 (Warthog protein 8 N-product)
- tsp-15 (Tetraspanin-15)
- pps-1 (Sulfate adenylyltransferase)
- sma-6 (Serine/threonine-protein kinase receptor sma-6)
- ceh-13 (Homeobox protein ceh-13)
- efn-2 (Ephrin RBD domain-containing protein)
- pcbd-1 (Putative pterin-4-alpha-carbinolamine dehydratase)
- gfrp-1 (GTP cyclohydrolase 1 feedback regulatory protein)
- lrp-1 (Low-density lipoprotein receptor-related protein)
- dpl-1 (Transcription factor dpl-1)
- nhr-165 (Nuclear receptor domain-containing protein)
- dhp-1 (Dihydropyrimidinase 1)
- egl-18 (Putative transcription factor egl-18)
- col-38 (Cuticle collagen 38)
- cut-6 (Cuticlin-6)
- sur-5 (Acetoacetyl-CoA synthetase)
- kin-16 (Receptor-like tyrosine-protein kinase kin-16)
- mtm-9 (Myotubularin-related protein 9)
- nas-9 (Zinc metalloproteinase nas-9)
- aldo-2 (Fructose-bisphosphate aldolase 2)
- psa-3 (Transcriptional coregulator psa-3)
- mlt-10 (Molting protein mlt-10)
- nekl-3 (Serine/threonine-protein kinase nekl-3)
- bed-3 (Zinc finger BED domain-containing protein 3)
- smf-1 (NRAMP-like transporter smf-1)
- lin-42 (PAS domain-containing protein;Period protein homolog lin-42)
- egl-44 (TEA domain-containing protein;Transcription enhancer factor-like protein egl-44)
- elt-3 (Transcription factor elt-3)
- mec-8 (RRM domain-containing protein)
- ctbp-1 (C-terminal-binding protein 1)
- acs-20 (long-chain-fatty-acid--CoA ligase)
- nas-6 (Metalloendopeptidase;Zinc metalloproteinase nas-6)
- bus-18 (Lysophosphatidylinositol acyltransferase 10)
- cuc-1 (Copper transport protein ATOX1)
- rncs-1 (ncRNA)
- mlt-8 (uncharacterized protein)
- col-19 (Cuticle collagen 19)
- ddb-1 (DNA damage-binding protein 1)
- agr-1 (Agrin)
- vha-17 (V-type proton ATPase subunit e)
- smf-3 (NRAMP-like transporter smf-3)
- bicd-1 (Protein bicaudal D homolog)
- somi-1 (Zinc finger protein somi-1)
- dao-4 (Protein dao-4)
- hbl-1 (C2H2-type domain-containing protein;Hunchback-like protein)
- T26E4.4 (L-Fucosyltransferase)
- col-71 (Cuticle collagen 71)
- lon-8 (Protein lon-8)
- dre-1 (F-box domain-containing protein;F-box protein dre-1)
- rdy-2 (MARVEL domain-containing protein)
- eff-1 (Protein kinase domain-containing protein)
- lin-29 (C2H2-type domain-containing protein;Zinc finger transcription factor lin-29)
- osm-8 (Osmotic avoidance abnormal protein 8)
- ltd-1 (Lim and transglutaminase domain protein ltd-1)
- unc-115 (Actin-binding lim zn-finger protein limatin involved in axon guidance)
- lin-35 (Retinoblastoma-like protein homolog lin-35)
- rpl-5 (Large ribosomal subunit protein uL18)
- mab-31 (Male abnormal protein mab-31)
- dpy-7 (Cuticle collagen dpy-7)
- lpr-1 (Lipocalin domain-containing protein;Lipocln_cytosolic_FA-bd_dom domain-containing protein)
- pudl-2 (Up-regulated in Daf-2 domain-containing protein)
- lip-1 (Dual specificity protein phosphatase lip-1)
- vha-5 (V-type proton ATPase 116 kDa subunit a 2)
- hcp-3 (Histone H3-like centromeric protein hcp-3)
- nas-11 (Zinc metalloproteinase nas-11)
- cki-1 (Cyclin-dependent kinase inhibitor 1)
- unc-83 (KASH domain-containing protein;Nuclear migration protein unc-83)
- igcm-3 (Ig-like domain-containing protein)
- Y43C5A.3 (FIP (Fungus-Induced Protein) Related)
- mab-10 (NAB transcription cofactor mab-10)
- ceh-14 (LIM/homeobox protein ceh-14)
- lin-4 (ncRNA)
- kin-15 (Receptor-like tyrosine-protein kinase kin-15;receptor protein-tyrosine kinase)
- qua-1 (Protein qua-1)
- wrt-4 (Warthog protein 4 N-product)
- col-121 (Nematode cuticle collagen N-terminal domain-containing protein)
- sptf-3 (Specificity protein transcription factor 3)
- pudl-1 (Up-regulated in Daf-2 domain-containing protein)
- nas-23 (Zinc metalloproteinase nas-23)
- fasn-1 (Fatty acid synthase)
- lin-39 (Homeobox protein lin-39)
- T14B1.1 (DUF4116 domain-containing protein)
- fbl-1 (Fibulin-1)
- adbp-1 (Adr-2-binding protein 1)
- acn-1 (Inactive angiotensin-converting enzyme-related protein)
- nas-27 (Zinc metalloproteinase nas-27)
- nhr-25 (Nuclear hormone receptor family member nhr-25)
- swsn-4 (SWI/SNF chromatin remodeling complex core catalytic subunit swsn-4)
- ceh-6 (Homeobox protein ceh-6)
- unc-130 (Forkhead box protein unc-130)
- nas-37 (Zinc metalloproteinase nas-37)
- dpy-22 (Mediator of RNA polymerase II transcription subunit 12)
- wrt-1 (Warthog protein 1 N-product)
- toh-1 (Zinc metalloproteinase nas-26)
- alr-1 (Homeobox ARX homolog alr-1)
- dpy-14 (Nematode cuticle collagen N-terminal domain-containing protein)
- pud-3 (Up-regulated in Daf-2 domain-containing protein)
- nhx-3 (putative Na(+)/H(+) antiporter nhx-3)
- cat-4 (GTP cyclohydrolase 1)
- cwn-1 (Protein Wnt-1)
- lin-14 (Protein lin-14)
- pud-4 (Up-regulated in Daf-2 domain-containing protein)
- nud-2 (Protein nud-2)
- bli-1 (Cuticle collagen bli-1)
- mlt-7 (Peroxidase mlt-7 light chain)
- noca-1 (Non-centrosomal microtubule array protein 1)
- dpy-31 (Zinc metalloproteinase dpy-31)
- nhr-67 (Nuclear hormone receptor family member nhr-67)
- lin-13 (Zinc finger protein lin-13)
- nas-36 (Zinc metalloproteinase nas-36)
- daf-3 (Smad protein daf-3)
- ddx-23 (putative ATP-dependent RNA helicase DDX23)
